Organism: Danio rerio
Source: FishEnrichr library GO Biological Process GeneRIF
Set type: genes linked to the term through PubMed papers that mention both

Genes (10):
192346, ahctf1, cdkn1d, cdt1, dtl, folr, gon4lb, prim1, tp53, uhrf1

Gene list: DNA replication checkpoint (GO:0000076)
